Organism: Arabidopsis thaliana
Source: Gene Ontology annotations
Aspect: molecular function
Evidence codes: IBA biological aspect of ancestor; IDA direct assay; IEA electronic annotation; IMP mutant phenotype

Genes annotated directly (3):
- NSH3 (inosine-uridine preferring nucleoside hydrolase family protein): enables, IMP PMID:21235647; IEA; IBA
- NSH4 (Inosine-uridine preferring nucleoside hydrolase family protein): enables, IBA
- URH1 (uridine-ribohydrolase 1): enables, IDA PMID:19293370; IEA

GO term: adenosine nucleosidase activity
Catalysis of the reaction: adenosine + H2O = D-ribose + adenine.
Identifier: GO:0047622
Parent terms: is a purine nucleosidase activity
